Relations of Homo sapiens SAMSN1 in curated interaction databases, through Pathway Commons

SAMSN1 interacts with FASLG (IntAct/BioGRID) [PMID 19807924]; HDAC1 (BioGRID) [PMID 20478393]; HRAS (BioGRID) [PMID 30442766]; KRAS (BioGRID) [PMID 30442766]; NEDD4 (BioGRID) [PMID 19953087]; NRAS (BioGRID) [PMID 30442766]; PILRB (HPRD) [PMID 15381729]; SAP30 (BioGRID) [PMID 20478393]; SFN (BioGRID) [PMID 20478393]; YWHAB (BioGRID) [PMID 20478393]; YWHAE (BioGRID) [PMID 20478393]; YWHAG (BioGRID) [PMID 20478393]; YWHAH (BioGRID) [PMID 20478393]; YWHAQ (BioGRID) [PMID 20478393]; YWHAZ (BioGRID) [PMID 20478393].